ABCB7
Homo sapiens, miEAA, NPInter mature

microRNAs (45):
hsa-miR-675-3p, hsa-miR-148b-3p, hsa-miR-511-5p, hsa-miR-522-3p, hsa-miR-1257, hsa-miR-224-3p, hsa-miR-301a-3p, hsa-miR-148a-3p, hsa-miR-3163, hsa-miR-19b-1-5p, hsa-miR-3171, hsa-miR-130b-3p, hsa-miR-4276, hsa-miR-374a-3p, hsa-miR-301b-3p, hsa-miR-130a-3p, hsa-miR-152-3p, hsa-miR-16-1-3p, hsa-miR-454-3p, hsa-miR-758-3p, hsa-miR-19a-3p, hsa-miR-3133, hsa-miR-3065-3p, hsa-miR-206, hsa-miR-584-5p,
hsa-miR-297, hsa-miR-2053, hsa-miR-186-3p, hsa-miR-3145-3p, hsa-miR-570-3p, hsa-miR-613, hsa-miR-2054, hsa-miR-200c-3p, hsa-miR-4295, hsa-miR-3666, hsa-miR-554, hsa-miR-550a-3p, hsa-miR-1290, hsa-miR-1-3p, hsa-miR-455-3p, hsa-miR-29a-3p, hsa-miR-374b-3p, hsa-miR-519c-3p, hsa-miR-519a-3p, hsa-miR-519b-3p
